Disease: ST segment elevation (finding)
Species: Homo sapiens
Database: DisGeNET, all sources
UMLS: C0520886
Class: Finding

Score 0.1 to 0.3 (23):
- CACNA1C (calcium voltage-gated channel subunit alpha1 C)
- CACNA2D1 (calcium voltage-gated channel auxiliary subunit alpha2delta 1)
- CACNB2 (calcium voltage-gated channel auxiliary subunit beta 2)
- CALM2 (calmodulin 2)
- GYG1 (glycogenin 1)
- KCND3 (potassium voltage-gated channel subfamily D member 3)
- KCNJ8 (potassium inwardly rectifying channel subfamily J member 8)
- PKP2 (plakophilin 2)
- POLG (DNA polymerase gamma, catalytic subunit)
- SCN1B (sodium voltage-gated channel beta subunit 1)
- SCN2B (sodium voltage-gated channel beta subunit 2)
- SCN5A (sodium voltage-gated channel alpha subunit 5)
- SCN10A (sodium voltage-gated channel alpha subunit 10)
- SLMAP (sarcolemma associated protein)
- KCNE3 (potassium voltage-gated channel subfamily E regulatory subunit 3)
- HCN4 (hyperpolarization activated cyclic nucleotide gated potassium channel 4)
- ABCC9 (ATP binding cassette subfamily C member 9)
- AKAP9 (A-kinase anchoring protein 9)
- GPD1L (glycerol-3-phosphate dehydrogenase 1 like)
- KCNE5 (potassium voltage-gated channel subfamily E regulatory subunit 5)
- RANGRF (RAN guanine nucleotide release factor)
- TRPM4 (transient receptor potential cation channel subfamily M member 4)
- SCN3B (sodium voltage-gated channel beta subunit 3)
